Organism: Gallus gallus
Source: Gene Ontology annotations
Aspect: biological process
Evidence codes: IBA biological aspect of ancestor; IEA electronic annotation; ISS sequence or structural similarity

Genes annotated directly (5):
- INTS11 (integrator complex subunit 11): involved in, IEA; ISS
- INTS8 (integrator complex subunit 8): involved in, IEA
- INTS9 (integrator complex subunit 9): involved in, IBA; IEA; ISS
- TOE1 (target of EGR1, exonuclease): involved in, IBA; IEA
- USB1 (U6 snRNA biogenesis 1): involved in, IEA

Genes annotated directly: involved in, IBA (7):
INTS7, INTS4, INTS6, INTS5, INTS1, VWA9, INTS2

Further genes annotated to more specific terms (5):
- EXOSC2 (exosome component 2)
- EXOSC3 (exosome component 3)
- EXOSC5 (exosome component 5)
- EXOSC6 (exosome component 6)
- EXOSC8 (exosome component 8)

GO term: snRNA 3'-end processing
Any process involved in forming the mature 3' end of an snRNA molecule.
Identifier: GO:0034472
Synonyms: snRNA 3' end processing
Parent terms: is a snRNA processing; is a RNA 3'-end processing
Child terms with annotated genes: U1 snRNA 3'-end processing (1); U2 snRNA 3'-end processing (1); U4 snRNA 3'-end processing (5); U5 snRNA 3'-end processing (1); U6 snRNA 3'-end processing (1)
